PMC7136968-EMMM-12-e11466-s004.xlsx-GeneSets-CAF Down - Murine Skin CAF Vs Skin Fb - GSE17817
Homo sapiens, Enrichr library Rummagene signatures

Study: PMC7136968, GSE17817
Set type: gene sets mined from supplementary tables of open-access papers
Resource: https://rummagene.com/

Labelled down (132):
- ADAM22 (ADAM metallopeptidase domain 22)
- ADAMTS16 (ADAM metallopeptidase with thrombospondin type 1 motif 16)
- ADGRG6 (adhesion G protein-coupled receptor G6)
- AGTR2 (angiotensin II receptor type 2)
- ALDH1L2 (aldehyde dehydrogenase 1 family member L2)
- APELA (apelin receptor early endogenous ligand)
- ARSI (arylsulfatase family member I)
- B4GALT6 (beta-1,4-galactosyltransferase 6)
- C1QTNF3 (C1q and TNF related 3)
- C9 (complement C9)
- CAPN6 (calpain 6)
- CCND2 (cyclin D2)
- CCR9 (C-C motif chemokine receptor 9)
- CDKN1C (cyclin dependent kinase inhibitor 1C)
- CERCAM (cerebral endothelial cell adhesion molecule)
- CFAP251 (cilia and flagella associated protein 251)
- CHST2 (carbohydrate sulfotransferase 2)
- CLDN10 (claudin 10)
- CNMD (chondromodulin)
- COL11A1 (collagen type XI alpha 1 chain)
- COL2A1 (collagen type II alpha 1 chain)
- COL4A4 (collagen type IV alpha 4 chain)
- COL5A1 (collagen type V alpha 1 chain)
- COL8A1 (collagen type VIII alpha 1 chain)
- COL9A1 (collagen type IX alpha 1 chain)
- COMMD7 (COMM domain containing 7)
- CSMD3 (CUB and Sushi multiple domains 3)
- CTHRC1 (collagen triple helix repeat containing 1)
- CYBRD1 (cytochrome b reductase 1)
- CYP51A1 (cytochrome P450 family 51 subfamily A member 1)
- DAG1 (dystroglycan 1)
- DLK1 (delta like non-canonical Notch ligand 1)
- DNMT3A (DNA methyltransferase 3 alpha)
- DTWD2 (DTW motif tRNA-uridine aminocarboxypropyltransferase 2)
- DUSP18 (dual specificity phosphatase 18)
- ECM2 (extracellular matrix protein 2)
- EFNB3 (ephrin B3)
- EIF2S1 (eukaryotic translation initiation factor 2 subunit alpha)
- ELN (elastin)
- EMILIN3 (elastin microfibril interfacer 3)
- ESR1 (estrogen receptor 1)
- FBN2 (fibrillin 2)
- FKBP14 (FKBP prolyl isomerase 14)
- GABRA4 (gamma-aminobutyric acid type A receptor subunit alpha4)
- GABRB2 (gamma-aminobutyric acid type A receptor subunit beta2)
- GASK1B (golgi associated kinase 1B)
- GLG1 (golgi glycoprotein 1)
- GLT8D2 (glycosyltransferase 8 domain containing 2)
- GNA14 (G protein subunit alpha 14)
- GPC6 (glypican 6)
- GRIA1 (glutamate ionotropic receptor AMPA type subunit 1)
- GRIN2D (glutamate ionotropic receptor NMDA type subunit 2D)
- HAS2 (hyaluronan synthase 2)
- HHAT (hedgehog acyltransferase)
- HOPX (HOP homeobox)
- HS6ST2 (heparan sulfate 6-O-sulfotransferase 2)
- HTRA1 (HtrA serine peptidase 1)
- HYKK (hydroxylysine kinase)
- IGSF10 (immunoglobulin superfamily member 10)
- IKBKG (inhibitor of nuclear factor kappa B kinase regulatory subunit gamma)
- ITM2A (integral membrane protein 2A)
- JAZF1 (JAZF zinc finger 1)
- KAZALD1 (Kazal type serine peptidase inhibitor domain 1)
- KCNK6 (potassium two pore domain channel subfamily K member 6)
- KCNN2 (potassium calcium-activated channel subfamily N member 2)
- KCTD14 (potassium channel tetramerization domain containing 14)
- KERA (keratocan)
- KPNA4 (karyopherin subunit alpha 4)
- KRT20 (keratin 20)
- LIMCH1 (LIM and calponin homology domains 1)
- LSAMP (limbic system associated membrane protein)
- LSM12 (LSM12 homolog)
- MARS2 (methionyl-tRNA synthetase 2, mitochondrial)
- MATN2 (matrilin 2)
- MATN3 (matrilin 3)
- MIA (MIA SH3 domain containing)
- MLEC (malectin)
- MTAP (methylthioadenosine phosphorylase)
- MTPN (myotrophin)
- NAP1L3 (nucleosome assembly protein 1 like 3)
- NCAM2 (neural cell adhesion molecule 2)
- NCK1 (NCK adaptor protein 1)
- NEDD4 (NEDD4 E3 ubiquitin protein ligase)
- NREP (neuronal regeneration related protein)
- NRK (Nik related kinase)
- NTM (neurotrimin)
- OCIAD1 (OCIA domain containing 1)
- OOEP (oocyte expressed protein)
- P4HA1 (prolyl 4-hydroxylase subunit alpha 1)
- PABPC4L (poly(A) binding protein cytoplasmic 4 like)
- PAPSS2 (3'-phosphoadenosine 5'-phosphosulfate synthase 2)
- PAQR7 (progestin and adipoQ receptor family member 7)
- PDGFRL (platelet derived growth factor receptor like)
- PDPR (pyruvate dehydrogenase phosphatase regulatory subunit)
- PITPNM3 (PITPNM family member 3)
- PLAGL1 (PLAG1 like zinc finger 1)
- PNMA8B (PNMA family member 8B)
- PRLR (prolactin receptor)
- PTGFR (prostaglandin F receptor)
- PXYLP1 (2-phosphoxylose phosphatase 1)
- PYCR1 (pyrroline-5-carboxylate reductase 1)
- RAB22A (RAB22A, member RAS oncogene family)
- RFLNA (refilin A)
- RGS7BP (regulator of G protein signaling 7 binding protein)
- RO60 (Ro60, Y RNA binding protein)
- SAMD5 (sterile alpha motif domain containing 5)
- SCFD1 (sec1 family domain containing 1)
- SCOC (short coiled-coil protein)
- SERF1A (small EDRK-rich factor 1A)
- SERF1B (small EDRK-rich factor 1B)
- SKA2 (spindle and kinetochore associated complex subunit 2)
- SLC16A9 (solute carrier family 16 member 9)
- SLC24A3 (solute carrier family 24 member 3)
- SLC25A35 (solute carrier family 25 member 35)
- SLC9A9 (solute carrier family 9 member A9)
- SPIN4 (spindlin family member 4)
- TAFA5 (TAFA chemokine like family member 5)
- TBC1D16 (TBC1 domain family member 16)
- TET1 (tet methylcytosine dioxygenase 1)
- TFRC (transferrin receptor)
- TIMP4 (TIMP metallopeptidase inhibitor 4)
- TMEM107 (transmembrane protein 107)
- TRABD2B (TraB domain containing 2B)
- TRAM1L1 (translocation associated membrane protein 1 like 1)
- TRIM9 (tripartite motif containing 9)
- TSPAN18 (tetraspanin 18)
- TSPAN2 (tetraspanin 2)
- TSPAN8 (tetraspanin 8)
- TWSG1 (twisted gastrulation BMP signaling modulator 1)
- VTCN1 (V-set domain containing T cell activation inhibitor 1)
- XPR1 (xenotropic and polytropic retrovirus receptor 1)
- ZFHX3 (zinc finger homeobox 3)
